# body wall

Organism: Homo sapiens
Source: Harmonizome dataset TISSUES Text-mining Tissue Protein Expression Evidence Scores
Set type: tissue
Association: protein-tissue associations from automated text-mining of biomedical literature
Measurement: association by text-mining

The portion of an animal body that consists of ectoderm and mesoderm, forms the external body surface, and encloses the body cavity. (BRENDA Tissue and Enzyme Source Ontology, BTO_0000139)

Genes (1148):
PAM16, PKD1, NOTUM, PKD2, PKD1P6, PRKCSH, CCND1, NOTCH1, CLEC2A, CD5, USP6, PKHD1, SEC63, MGAM, KRT7, BCL6, CYS1, SLC35B2, CRNN, TP53, ALPP, MTOR, FSCN1, PTH, PCNA,
CD79A, NPHP1, SPG7, ALPL, ALPG, KRT20, POMGNT1, GNRH1, GNPDA2, ENO2, INVS, LGALS4, CD22, SYP, KRAS, AFP, RRAGB, TNFRSF11A, SOX11, CD68, NRAS, TG, CFTR, CALB2, BAG1,
CST3, NPHP4, ATL3, SST, GNPDA1, BCL2, PHYH, HRAS, GRPEL2, BAG5, HEBP1, CD19, ALB, AVPR2, DNAH8, KRT8, ARPP21, B3GAT1, FLCN, MNX1, TPM1, LYZ, ACP3, CD34, SH3KBP1,
CFL2, CTH, HSPA4, EXOC5, SMUG1, INS, SHH, UBR5, KRT17, TSC2, IGF1, ESR1, CD4, PPT2, ARTN, F8, CALCA, FUCA1, EGFR, PIP, MYOD1, IFT88, FJX1, CD38, PGR,
SACS, NPHP3, NKX2-1, FTL, GCG, GFAP, PTCH1, CDH1, RNF43, B2M, FTH1, PAX3, PAX2, NUMB, PPY, ISL1, MUC5B, CSN1S1, CRLF1, POMC, USP9X, KRT19, NPS, KRT5, PIK3C2A,
TNF, CST1, GRPEL1, HYLS1, BICD1, FN1, FLRT1, MECOM, ALX4, IGHV4-39, KLF10, TGFB1, FSCN3, GCDH, PAX1, MYF5, CDKN2A, FSCN2, PITX2, KIF3A, CRP, MUC2, HNF1B, DPT, LYPLA1,
GPI, AMELX, MRPS33, CTSC, MMP2, CD74, NUB1, IGHV5-51, AQP2, PTPRC, GPAT3, SOWAHA, TGFB2, F2, APOD, PARD6A, SPINK1, TRIML1, CTSL, AMELY, IGLV3-19, TNC, OBSCN, IL6, ENAM,
LITAF, GGT1, CAT, PALM3, CXCR5, CHGA, PRL, IGHV4-34, PFN4, MUC1, GSTA1, ANK1, HBA2, PYGB, PYGL, CD99, ZSWIM5, PKM, NEK8, FAS, PYGM, REN, GSTA2, SOD2, PHF12,
SOX12, ACHE, SETD1A, BAX, FCRL4, GNAS, MUC6, PCGF6, PKLR, IL1A, STOML1, GSTA3, FLNA, GSTA4, MMP9, VEGFA, KLK3, KRT9, PFN2, CD79B, GSX2, RPL14, HBA1, PFN1, TPI1,
ERBB2, OMD, TCL1A, HSP90AA1, TSPO, AHRR, MDM2, LCK, CDH4, SETMAR, NKX2-2, KITLG, PDPN, FKBP14, BMP1, ALX3, IGHV3-9, EIF2AK3, HPGDS, CBS, MBIP, TBX18, SRC, ANXA13, VHL,
BMP2, KRT14, ADCY2, RB1, CDO1, WT1, RCC1, PRKD3, ZBTB24, PGRMC1, CASP3, ENY2, CXCL13, STMN1, GGT2P, BCL10, CTNNB1, CDH8, ITGAX, OFD1, SLC22A16, CUX1, HNF4A, TIMP1, CTSD,
KRT13, TTN, PAAF1, MXI1, CD1C, GUSB, ARID1A, PATJ, CTSB, LRP3, CD9, LBX1, TF, FLT1, NOBOX, DICER1, CFAP90, ADGRG3, DNAH14, DNAH12, AKT1, SPATC1, ANKS6, LHX8, FOXN1,
FIGLA, UBA52, CDK4, CDON, CLNK, SLC25A19, TRIM15, TRIM10, CD40, ATP10D, MET, TMEM67, RMI2, PAX5, ITGA4, MAML2, TAF1C, LARS1, TXN, SH3GL2, NID1, SOHLH2, HOXB2, SP7, LEF1,
MSX2, A1BG, AVP, DBF4, TRIM26, PTGS2, TNFRSF13C, PIDD1, PROP1, RICTOR, AKAP17A, PGLYRP1, GOT2, FNIP2, AMH, NOP16, PMEL, CKAP4, ALK, BMI1, IVL, RPA3, BMP4, MALT1, KRT16,
GPRIN1, MYOG, CDC14A, PIP4K2A, NGF, DRGX, C3, KRT18, DNAH5, CELA1, CCNK, CXCL8, FGF1, ICAM1, TIMP2, HAVCR1, ATM, HIF3A, ELSPBP1, ACE, PLG, CCND3, FUT4, PALS1, CCNJ,
WRNIP1, SPRR2D, MTFP1, ARSH, FGFR2, MEN1, FLG, GRHL2, CDC42, CNTN1, PPP3R1, PRSS1, VWF, RPS21, CD37, NTN1, MS4A1, GLB1, FOXB2, ZC3H12D, AKR7A2, SPP1, CELA3B, CDC25A, BCL3,
EML5, NGFR, DCXR, KLK11, CD44, ASPM, MKI67, TYR, MLANA, TTR, MSX1, WDR1, GOT1, C1RL, ALDOC, MCEE, PAX8, GAST, SMO, CA9, MIB1, CPLX4, MYRF, CYTH4, ZHX2,
PHF5A, DEFB1, DNAH9, FGF2, SCGB1A1, MTMR6, FOXJ3, DSPP, MYB, ALDOB, AQP11, RAC3, EPB42, SERPINA1, IQSEC1, PLXNA1, AQP1, TP63, RAC1, IL1B, TEF, TUBA1A, RPL18, PGF, TSC1,
SULT2A1, GPX1, GLI3, CASR, HSF4, TUBD1, UMOD, CDKN1B, PRPF40B, NELL2, VANGL2, CYLD, DLX5, CALM3, CALM2, CALM1, PRUNE2, DYNC1H1, WNT1, LIG3, PVALB, SKP1, NCAM1, ARIH2, LRP4,
CS, RING1, MAPK8IP2, CCL18, CP, CD2AP, IKZF4, CHAT, PPP1R12B, PELO, RNASE2CP, RAX2, GNPNAT1, TAF1B, SIX3, FH, IFT140, GRB2, TH, FNIP1, CDH11, SETD2, UNC50, LAMB2, F3,
EFNB1, KRT15, BTK, PUS1, BLNK, CDH2, SAA1, ANO1, DLX1, GAPDH, GPX4, CDC16, PLCH2, FGF7, CALR, FGF10, APOLD1, YWHAE, FCRL1, PGM3, CDH7, TRAF7, CALD1, ARF6, STIL,
ALDOA, GRP, PF4, ITGB1, VIL1, SFRP4, CD27, FBXL20, LGALS3, SRY, RPL10, PAXBP1, PTEN, RPTOR, TAF6, IGKC, RPS6KB1, TMPRSS15, EML1, PTGER4, VPS45, GSPT1, S100A9, COL4A1, STAT3,
SEMA5A, ZNF503, CSAD, GPX5, TNFSF13B, MSGN1, CDH20, FRY, NOTCH2NLA, CCND2, SS18, GBX2, AHI1, NOTCH2, CST4, RMI1, NCOA1, SLITRK6, UBIAD1, MMP1, EPGN, LATS1, MRI1, DMD, BIRC3,
JUN, PAX6, SPTA1, LHX2, SPTLC2, TRIM71, CDH19, SAP18, AR, IGFBP1, POU3F3, SRCAP, IL2, ENTPD5, MPIG6B, CC2D2A, CDX2, GPSM2, SCRT1, RBPJ, APCS, DRAXIN, ZYX, PIK3C2G, AHR,
TBX6, IGFBP3, WASF2, ADCK2, DSP, SAA4, SYNE2, CBL, THEMIS, WIPF2, SOX4, CHN2, FBXO3, ENO1, TBX4, MFAP2, LTF, LHX9, ATP12A, DNTT, ABCA1, ATP4A, SEM1, SGTA, GPR34,
SIGLEC10, B3GLCT, CACTIN, PRELID1, CDH12, LARGE1, IFT172, HMCN1, ITGA2, PEX16, IGFBP2, HOXA6, PKN1, OR5AC2, PRCC, SLC2A4RG, CSF2, LY6D, PKD1L3, PER3, TAGLN3, SELL, NELL1, MAX, GLI1,
UAP1, CTSK, MMP7, ARID3B, MMP14, NXN, DYNLL1, NUP155, MAP2, DDHD1, IGHV3-21, ACVR2A, ARNT2, SRP54, VCAM1, UGP2, GBX1, ARF1, RPS13, WDR83, DPEP2, CD24, SGPL1, ARF3, HSBP1,
KDR, MOB2, FCRLA, IL10, HOXB4, COPS2, CA2, REL, SRM, FLRT2, NCDN, ASTL, JADE1, SFRP1, MRPL49, TRH, COL4A2, NDUFS2, SARS1, L1CAM, SOX2, RBP1, EDA, DECR1, ATP11A,
IRF4, NONO, ANKK1, SH3GLB1, TBP, IDH2, NF1, GJB4, ELN, FAIM2, IL4I1, CHIT1, GJB3, AATF, TANC2, PARVA, CALHM1, UNC45B, MYL1, HCCAT5, GSTK1, ELAVL1, UBN1, TRIP6, FBXO17,
ATP5IF1, RPL9, FZD6, DR1, PDCD6IP, RBBP7, SHKBP1, C1QTNF12, LIMA1, CHMP4B, FBXW2, MTUS1, PIK3C2B, LPP, SOX15, PNMA1, KIRREL3, POMT2, ETFDH, CHRNA4, GYS2, DDC, DTL, TEX101, FERMT2,
RHEB, BRWD1, KIFBP, VPS35, GAPDHS, REG1B, ATL1, UBQLN1, LEMD3, CYP4A22, CHDH, SARDH, KCNC1, SLC29A3, KIF4A, SSH1, RBM4, NUF2, DPYS, NXF1, EIF1, MYF6, TOR1A, THUMPD1, GYS1,
U2AF2, RPS2, ST8SIA2, MYO7A, MLC1, VILL, AMPD3, UNC13B, TOMM20, DPYSL3, FKBP2, SCNN1D, MACF1, EIF4EBP1, ACTN1, NUTF2, ST13, SYNJ1, RPS3, LEFTY1, HNRNPL, AMPD2, RPS14, NPAS4, MYH2,
CD47, TWIST2, INCENP, MAPK7, MYL3, SPAST, HIP1, ELL, SPSB1, AARS1, MMP10, MYH7, RPL5, TMOD4, RALGDS, AMPD1, RNPS1, STIM2, SPX, OAT, SPAG4, LHX1, IRAG2, SIL1, RAP2B,
CDH9, PIGB, RAB1B, PNMA6A, CD1B, STOM, SAR1A, ICAM2, SH2D3A, SCTR, DHRS2, YARS1, YWHAQ, PPP2R1B, NFKB2, VCX, ADSL, STK38, CTSS, CYP4A11, VCX2, PTPRZ1, PNMA2, ATXN2, PDS5B,
GSR, VCX3B, ACIN1, PGAM2, SOX5, DAG1, TP53INP1, SYK, MYO6, UBQLN2, AMER1, PTPRD, SIAH1, VCX3A, PTPN12, ANK3, TDP2, CASQ1, FBL, CASQ2, NAGA, IFNG, PIK3C3, TFDP1, PGAM1,
HOXA2, PDCD2, PIM2, BPGM, EBF1, APOC1, CNOT8, EMD, FAT1, PPP6C, LZTS1, SPPL2C, FOXB1, HDAC10, BMP3, IGF2BP3, LST1, PPP5C, PPP3CC, TYRL, GSN, PPP2CB, CLTC, CNTNAP1, MVP,
STPG1, TFRC, CD70, PCDH8, SEPTIN1, CPVL, RAE1, MYH6, RYBP, PPEF1, LOXL2, PTGDR, OLIG3, FKTN, PPP1CB, ASIC2, AGR2, LHX3, ADAMTS2, EBAG9, CDA, RYR1, FCRL3, PPP3CB, MARK1,
HSPB8, PCDH7, PCDH9, TMC1, FBLL1, FMN1, IMPA1, ARF4, HOXD8, UBP1, MAGEA4, NT5E, PFKM, SEC61A1, FBF1, SYCN, PPP1CC, CCL14, CD40LG, HOXD1, RNF2, WNT2, DNM1, LCN2, NEXN,
PEX3, PTPN11, CISH, SCD, SERPINA9, CPN1, TNFRSF10D, TSG101, SLC7A11, PPP3CA, PCSK1N, RTN4, CD52, PROK2, TNFRSF10C, RHOA, IGLV7-43, IL1R1, HES1, MYLK, RPS10, MSC, TNNT2, NKX6-1, FGF23,
ARL3, BANF1, SAA2, PCDH11Y, PYY, CACNA1A, TNFRSF11B, POLM, LHFPL5, POU2F2, CFI, MLF1, MCRIP2, MFAP5, HAX1, DHODH, BSG, OCRL, HFM1, IFT20, LIF, AMBN, ATXN3, LHX5, IGHMBP2,
COPE, PPCS, PIGT, PIK3CB, GPRC5B, PGM2, PCDH11X, ASRGL1, MPEG1, DAP, INSRR, PRKX, PPP4C, PRODH, CD72, HOXA10, AGO1, DBX1, HMGA2, MCF2, FGD1, HNRNPDL, PAG1, EXTL3, PPP1CA,
ARL13B, PACS1, GSX1, VCP, GNB1L, PAX9, CST7, NEK1, BEND5, PRSS21, STRBP, MMD2, NEUROD6, TCF12, CHKB, SLC32A1, SOX13, SUDS3, WNT7B, CD69, PTHLH, TAP1, MKRN1, PRICKLE2, RARRES1,
MGP, HK1, GDNF, PLAAT3, ABRA, ING3, CDT1, FEZF1, FRZB, LRRC4C, WDFY2, MAP3K9, NCBP3, LIG1, PPP2CA, ODF1, FLVCR2, FREM2, THAP3, HNRNPC, MADCAM1, CAV2, PARD6B, SELENOM, SMARCC2,
RGN, COL6A1, NRCAM, MEFV, ACTB, MAEL, INTU, IGH, DUSP12, NCAN, RBFOX3, LMO2, EARS2, GYPA, HLCS, PTK2B, SHROOM3, HTR2C, CHMP2A, KRT10, PIGC, MSLN, CSH1, PHB1, ABCG4,
SEC13, SPAG9, LAX1, ATP8A1, REST, CSF3, DAXX, NODAL, GCSAM, FGR, ASCL1, ACTG1, KRT1, FCSK, KIRREL2, MDH1, CSH2, AZGP1, ITGAL, RXRG, MCCC1, ENG, GLIS2, GPSM1, MMP3,
STX7, MAPT, ARNT, MAP1A, DAND5, CDK20, RPL3, MRO, DDX19B, CAV3, PACSIN2, STIM1, TECTA, CDH3, KRT6B, LBR, FGF19, PF4V1, KCNIP4, CDK6, ITGAE, GPX2, TFF1
